# retinal ganglion cell axon guidance (GO:0031290)

Organism: Danio rerio
Source: FishEnrichr library GO Biological Process GeneRIF Predicted zscore
Set type: genes predicted for the term from their co-expression with genes already linked to it

Genes (103):
- akt2 (AKT serine/threonine kinase 2)
- apoba (apolipoprotein Ba)
- ascl1b (achaete-scute family bHLH transcription factor 1b)
- atp2a1 (ATPase sarcoplasmic/endoplasmic reticulum Ca2+ transporting 1)
- boc (BOC cell adhesion associated, oncogene regulated)
- cav3 (caveolin 3)
- cdh2 (cadherin 2, type 1, N-cadherin (neuronal))
- cdon (cell adhesion associated, oncogene regulated)
- cemip2 (cell migration inducing hyaluronidase 2)
- chrnd (cholinergic receptor nicotinic delta subunit)
- col11a2 (collagen, type XI, alpha 2)
- col12a1a (collagen, type XII, alpha 1a)
- col18a1a (collagen type XVIII alpha 1 chain a)
- col1a1a (collagen, type I, alpha 1a)
- col1a1b (collagen, type I, alpha 1b)
- col2a1a (collagen, type II, alpha 1a)
- col2a1b (collagen, type II, alpha 1b)
- col4a5 (collagen type IV alpha 5 chain)
- col4a6 (collagen, type IV, alpha 6)
- crabp2a (cellular retinoic acid binding protein 2, a)
- dla (deltaA)
- dlc (deltaC)
- dld (deltaD)
- egfl6 (EGF like domain multiple 6)
- epha4a (eph receptor A4a)
- ephb4a (eph receptor B4a)
- ewsr1a (EWS RNA binding protein 1a)
- fabp1b.1 (fatty acid binding protein 1b, tandem duplicate 1)
- fbn3 (fibrillin 3)
- fgfr2 (fibroblast growth factor receptor 2)
- flot2a (flotillin 2a)
- fras1 (Fraser extracellular matrix complex subunit 1)
- frem1b (Fras1 related extracellular matrix 1b)
- frem2a (FRAS1 related extracellular matrix 2a)
- frem3 (Fras1 related extracellular matrix 3)
- fzd2 (frizzled class receptor 2)
- fzd7a (frizzled class receptor 7a)
- gamt (guanidinoacetate N-methyltransferase)
- gbx2 (gastrulation brain homeobox 2)
- gli1 (GLI family zinc finger 1)
- gli2a (GLI family zinc finger 2a)
- gli2b (GLI family zinc finger 2b)
- greb1 (growth regulating estrogen receptor binding 1)
- gsk3ba (glycogen synthase kinase 3 beta, genome duplicate a)
- hmcn2 (hemicentin 2)
- hoxb1a (homeobox B1a)
- hoxb4a (homeobox B4a)
- hoxb8a (homeobox B8a)
- hoxd4a (homeobox D4a)
- igf2bp1 (insulin like growth factor 2 mRNA binding protein 1)
- inppl1a (inositol polyphosphate phosphatase like 1a)
- isl2a (ISL LIM homeobox 2a)
- itgb1a (integrin subunit beta 1a)
- jam3b (junctional adhesion molecule 3b)
- lama1 (laminin subunit alpha 1)
- lamb1a (laminin subunit beta 1a)
- lrp5 (low density lipoprotein receptor-related protein 5)
- mab21l1 (mab-21-like 1)
- mdka (midkine a)
- meis1b (Meis homeobox 1 b)
- meis3 (myeloid ecotropic viral integration site 3)
- mmp15b (matrix metallopeptidase 15b)
- myh10 (myosin, heavy chain 10, non-muscle)
- mylpfa (myosin light chain, phosphorylatable, fast skeletal muscle a)
- myo1b (myosin IB)
- naca (nascent polypeptide associated complex subunit alpha)
- net1 (neuroepithelial cell transforming 1)
- neurog1 (neurogenin 1)
- ngs (notochord granular surface)
- nkx6-1 (NK6 homeobox 1)
- notch3 (notch receptor 3)
- nr2f1a (nuclear receptor subfamily 2, group F, member 1a)
- nr2f2 (nuclear receptor subfamily 2, group F, member 2)
- otpb (orthopedia homeobox b)
- paics (phosphoribosylaminoimidazole carboxylase, phosphoribosylaminoimidazole succinocarboxamide synthetase)
- pitx3 (paired-like homeodomain 3)
- plod1a (procollagen-lysine, 2-oxoglutarate 5-dioxygenase 1a)
- rab11a (RAB11a, member RAS oncogene family)
- rapsn (receptor-associated protein of the synapse, 43kD)
- rpl5a (ribosomal protein L5a)
- sec31a (SEC31 homolog A, COPII coat complex component)
- sema3aa (sema domain, immunoglobulin domain (Ig), short basic domain, secreted, (semaphorin) 3Aa)
- serpinh1b (serpin peptidase inhibitor, clade H (heat shock protein 47), member 1b)
- shox (shox homeobox)
- six3b (SIX homeobox 3b)
- slc6a9 (solute carrier family 6 member 9)
- slit3 (slit homolog 3 (Drosophila))
- smo (smoothened, frizzled class receptor)
- smyd1b (SET and MYND domain containing 1b)
- smyhc1 (slow myosin heavy chain 1)
- sox9a (SRY-box transcription factor 9a)
- sp9 (sp9 transcription factor)
- stac3 (SH3 and cysteine rich domain 3)
- tbx2b (T-box transcription factor 2b)
- tfap2a (transcription factor AP-2 alpha)
- tfap2c (transcription factor AP-2 gamma (activating enhancer binding protein 2 gamma))
- thbs4b (thrombospondin 4b)
- tnnt3a (troponin T type 3a (skeletal, fast))
- top2b (DNA topoisomerase II beta)
- vdac2 (voltage-dependent anion channel 2)
- wnt5b (wingless-type MMTV integration site family, member 5b)
- yap1 (Yes1 associated transcriptional regulator)
- zeb1b (zinc finger E-box binding homeobox 1b)
